# Elevated expression in Renal connecting tubule cells (cell type) (part 2 of 2)

Organism: Homo sapiens
Source: Human Protein Atlas

Genes, continued:
- WDR72: (cell type enhanced, 510.9 nCPM)
- CCSER1: (cell type enhanced, 2913.9 nCPM)
- AGAP9: (cell type enhanced, 45.8 nCPM)
- RASSF7: (cell type enhanced, 38.4 nCPM)
- RBSN: (cell type enhanced, 29.4 nCPM)
- MARVELD2: (cell type enhanced, 22.8 nCPM)
- RILP (Rab interacting lysosomal protein): (cell type enhanced, 7.2 nCPM)
- MED20: (cell type enhanced, 3.7 nCPM)
- PTPN13: (cell type enhanced, 786.2 nCPM)
- MAP3K21 (mitogen-activated protein kinase kinase kinase 21): (cell type enhanced, 244.5 nCPM)
- EEFSEC (eukaryotic elongation factor, selenocysteine-tRNA specific): (cell type enhanced, 66.2 nCPM)
- ANAPC10: (cell type enhanced, 78.7 nCPM)
- ZNF502: (cell type enhanced, 7.8 nCPM)
- PRKAG2 (protein kinase AMP-activated non-catalytic subunit gamma 2): (cell type enhanced, 762.5 nCPM)
- DCAF15: (cell type enhanced, 9.2 nCPM)
- CDKL3 (cyclin dependent kinase like 3): (cell type enhanced, 35.4 nCPM)
- FYB2: (cell type enhanced, 264.6 nCPM)
- CHTF8: (cell type enhanced, 20.5 nCPM)
- SIM1: (cell type enhanced, 245.0 nCPM)
- PTPN20: (cell type enhanced, 51.7 nCPM)
- NSF: (cell type enhanced, 129.8 nCPM)
- ZNF704: (cell type enhanced, 466.8 nCPM)
- TUFT1: (cell type enhanced, 99.3 nCPM)
- FRK: (cell type enhanced, 177.7 nCPM)
- RALYL: (cell type enhanced, 1091.1 nCPM)
- TOP3A: (cell type enhanced, 19.5 nCPM)
- RIGI: (cell type enhanced, 27.1 nCPM)
- KAT6B: (cell type enhanced, 224.8 nCPM)
- SPIRE1: (cell type enhanced, 616.6 nCPM)
- BORCS8-MEF2B (BORCS8-MEF2B readthrough): (group enriched, 7.6 nCPM)
- RCAN1: (cell type enhanced, 76.0 nCPM)
- CDKL1: (cell type enhanced, 165.8 nCPM)
- RHOA: (cell type enhanced, 87.5 nCPM)
- LRP11: (cell type enhanced, 19.5 nCPM)
- MROH6: (cell type enhanced, 2.3 nCPM)
- ABCC1: (cell type enhanced, 67.0 nCPM)
- ARHGEF38: (cell type enhanced, 220.9 nCPM)
- TPTE: (cell type enhanced, 1.8 nCPM)
- PTGER3: (cell type enhanced, 526.1 nCPM)
- KRIT1: (group enriched, 90.9 nCPM)
- MRNIP: (cell type enhanced, 27.7 nCPM)
- PLA2G4F: (cell type enhanced, 26.8 nCPM)
- VPS53: (cell type enhanced, 168.7 nCPM)
- SGPL1: (cell type enhanced, 68.3 nCPM)
- KL: (cell type enhanced, 99.5 nCPM)
- KCNJ16: (cell type enhanced, 765.3 nCPM)
- SNX29 (sorting nexin 29): (cell type enhanced, 1053.7 nCPM)
- STAC: (cell type enhanced, 84.7 nCPM)
- ACTN4: (cell type enhanced, 376.3 nCPM)
- RNASE10: (cell type enhanced, 3.5 nCPM)
- CDK3: (cell type enhanced, 8.0 nCPM)
- APCDD1L: (cell type enhanced, 72.5 nCPM)
- SUCNR1: (cell type enhanced, 15.9 nCPM)
- CA12: (cell type enhanced, 749.4 nCPM)
- LRMDA: (cell type enhanced, 1934.7 nCPM)
- F11: (cell type enhanced, 13.4 nCPM)
- ZNF85 (zinc finger protein 85): (cell type enhanced, 13.0 nCPM)
- MRPL45 (mitochondrial ribosomal protein L45): (cell type enhanced, 24.4 nCPM)
- ZNF71: (cell type enhanced, 5.4 nCPM)
- TPD52L2: (cell type enhanced, 28.1 nCPM)
- SYTL2 (synaptotagmin like 2): (cell type enhanced, 351.4 nCPM)
- PPP2R3B: (cell type enhanced, 15.8 nCPM)
- RCC2: (cell type enhanced, 29.5 nCPM)
- TEN1: (cell type enhanced, 6.4 nCPM)
- TRIM26: (cell type enhanced, 53.6 nCPM)
- POLA2: (cell type enhanced, 6.9 nCPM)
- GYS2: (cell type enhanced, 1.4 nCPM)
- ENTREP2: (cell type enhanced, 113.3 nCPM)
- GOLGA8M: (cell type enhanced, 4.8 nCPM)
- PBX2: (cell type enhanced, 15.8 nCPM)
- KLHL14: (cell type enhanced, 33.7 nCPM)
- ZNF780B (zinc finger protein 780B): (cell type enhanced, 120.2 nCPM)
- ABTB2: (cell type enhanced, 1049.1 nCPM)
- SPATC1L: (cell type enhanced, 3.0 nCPM)
- SPIN4: (cell type enhanced, 2.1 nCPM)
- MXRA5: (cell type enhanced, 32.7 nCPM)
- UTP14C: (group enriched, 8.3 nCPM)
- DOC2B: (cell type enhanced, 45.6 nCPM)
- ENSG00000259371: (group enriched, 2.2 nCPM)
- WHR1: (cell type enhanced, 10.4 nCPM)
- RBBP8: (cell type enhanced, 265.5 nCPM)
- MPPED2 (metallophosphoesterase domain containing 2): (cell type enhanced, 777.8 nCPM)
- TAF1L: (cell type enhanced, 1.2 nCPM)
- MED22 (mediator complex subunit 22): (cell type enhanced, 7.1 nCPM)
- PAX2: (cell type enhanced, 327.3 nCPM)
- PPP1R3B: (cell type enhanced, 11.9 nCPM)
- WNK1: (cell type enhanced, 892.9 nCPM)
- GALNT9: (cell type enhanced, 6.4 nCPM)
- GSTT2B: (cell type enhanced, 5.0 nCPM)
- NBPF19: (cell type enhanced, 33.2 nCPM)
- SALL3: (cell type enhanced, 29.7 nCPM)
- KCNIP1: (cell type enhanced, 232.1 nCPM)
- PRR3: (cell type enhanced, 12.2 nCPM)
- SMIM10L1 (small integral membrane protein 10 like 1): (cell type enhanced, 6.4 nCPM)
- RRN3: (cell type enhanced, 23.8 nCPM)
- RAB13: (cell type enhanced, 8.8 nCPM)
- HOXD11: (cell type enhanced, 3.2 nCPM)
- PRKCA: (cell type enhanced, 967.4 nCPM)
- ASXL3: (cell type enhanced, 147.9 nCPM)
- HSD11B2: (cell type enhanced, 723.2 nCPM)
- ZNF727: (group enriched, 15.5 nCPM)
- SLC35B4: (cell type enhanced, 92.9 nCPM)
- MARCOL: (cell type enhanced, 6.4 nCPM)
- DDTL: (cell type enhanced, 1.3 nCPM)
- PRKACA: (cell type enhanced, 19.8 nCPM)
- CCDC198: (cell type enhanced, 319.1 nCPM)
- SLC43A2: (cell type enhanced, 121.1 nCPM)
- CNTNAP4: (cell type enhanced, 1.8 nCPM)
- TRABD2B: (cell type enhanced, 649.6 nCPM)
- PPFIA1: (cell type enhanced, 131.1 nCPM)
- KCNC4: (cell type enhanced, 94.6 nCPM)
- CLCN5: (cell type enhanced, 218.0 nCPM)
- GTF2IRD2: (cell type enhanced, 43.1 nCPM)
- ADAMTS3: (cell type enhanced, 133.7 nCPM)
- ENSG00000259066: (cell type enhanced, 3.1 nCPM)
- BMPR1B: (cell type enhanced, 669.5 nCPM)
- SLC38A11: (cell type enhanced, 201.5 nCPM)
- FAM86B1: (cell type enhanced, 1.9 nCPM)
- COBLL1: (cell type enhanced, 3322.1 nCPM)
- MOCOS: (cell type enhanced, 65.9 nCPM)
- FAN1: (cell type enhanced, 45.5 nCPM)
- AGAP6: (cell type enhanced, 37.3 nCPM)
- ENSG00000284773: (cell type enhanced, 7.8 nCPM)
- FZD4: (cell type enhanced, 65.7 nCPM)
- PALM3: (group enriched, 30.9 nCPM)
- NRL: (cell type enhanced, 11.4 nCPM)
- SACK1H: (group enriched, 11.5 nCPM)
- HOXA9: (cell type enhanced, 27.8 nCPM)
- DACH1: (cell type enhanced, 750.7 nCPM)
- HNF1B: (group enriched, 225.0 nCPM)
- PDE9A: (cell type enhanced, 184.7 nCPM)
- PLCL2: (cell type enhanced, 124.1 nCPM)
- SPNS1: (cell type enhanced, 15.6 nCPM)
- MDC1: (cell type enhanced, 19.2 nCPM)
- B3GALT4: (cell type enhanced, 3.8 nCPM)
- AGAP4: (cell type enhanced, 43.1 nCPM)
- ASAP2: (cell type enhanced, 617.6 nCPM)
- MSR1: (cell type enhanced, 284.6 nCPM)
- TRIM73 (tripartite motif containing 73): (cell type enhanced, 19.4 nCPM)
- TCF19: (cell type enhanced, 3.0 nCPM)
- HERC3: (cell type enhanced, 90.6 nCPM)
- PTP4A1: (cell type enhanced, 35.6 nCPM)
- SLC9C1: (cell type enhanced, 24.8 nCPM)
- FMO4: (cell type enhanced, 74.0 nCPM)
- IFRD1: (cell type enhanced, 77.4 nCPM)
- HLF: (cell type enhanced, 111.5 nCPM)
- BTBD7: (cell type enhanced, 268.8 nCPM)
- CEP43: (cell type enhanced, 59.5 nCPM)
- ENAM: (cell type enhanced, 9.9 nCPM)
- PTP4A3: (cell type enhanced, 6.9 nCPM)
- ZNF486: (cell type enhanced, 50.0 nCPM)
- POLR3E: (cell type enhanced, 25.0 nCPM)
- LSMEM1 (leucine rich single-pass membrane protein 1): (cell type enhanced, 6.6 nCPM)
- KANSL1: (cell type enhanced, 515.6 nCPM)
- TADA2A: (cell type enhanced, 38.6 nCPM)
- ZNF836: (cell type enhanced, 10.5 nCPM)
- ZNF500 (zinc finger protein 500): (cell type enhanced, 15.9 nCPM)
- EMX2: (cell type enhanced, 102.3 nCPM)
- KLF13: (cell type enhanced, 59.9 nCPM)
- CTSO: (cell type enhanced, 9.9 nCPM)
- SNX14: (cell type enhanced, 105.5 nCPM)
- ADGRL1: (cell type enhanced, 28.3 nCPM)
- TFCP2L1: (cell type enhanced, 629.5 nCPM)
- ACACA (acetyl-CoA carboxylase alpha): (cell type enhanced, 155.0 nCPM)
- IL11RA: (cell type enhanced, 11.4 nCPM)
- GATA3 (GATA binding protein 3): (cell type enhanced, 269.8 nCPM)
- ZNF311: (cell type enhanced, 2.2 nCPM)
- ADAMTS13: (cell type enhanced, 10.4 nCPM)
- SCARF1: (cell type enhanced, 14.2 nCPM)
- ICOSLG: (cell type enhanced, 2.1 nCPM)
- KLKB1: (cell type enhanced, 32.6 nCPM)
- FAT4: (cell type enhanced, 66.3 nCPM)
- PKHD1: (cell type enhanced, 2968.5 nCPM)
- SORCS2: (cell type enhanced, 119.8 nCPM)
- TBC1D30: (cell type enhanced, 44.4 nCPM)
- PRKAG1: (cell type enhanced, 25.6 nCPM)
- MRPS6 (mitochondrial ribosomal protein S6): (cell type enhanced, 109.1 nCPM)
- PIP4K2B (phosphatidylinositol-5-phosphate 4-kinase type 2 beta): (cell type enhanced, 29.9 nCPM)
- SPICE1: (cell type enhanced, 51.7 nCPM)
- A4GALT: (cell type enhanced, 33.9 nCPM)
- ITPK1: (cell type enhanced, 89.2 nCPM)
- MOSMO: (cell type enhanced, 74.2 nCPM)
- IQUB: (cell type enhanced, 98.1 nCPM)
- BICD1: (cell type enhanced, 513.8 nCPM)
- CNKSR3: (cell type enhanced, 281.9 nCPM)
- METTL9: (cell type enhanced, 98.5 nCPM)
- ZNF208: (cell type enhanced, 167.5 nCPM)
- CDH16: (cell type enhanced, 200.3 nCPM)
- NOMO1: (cell type enhanced, 14.9 nCPM)
- GCNT2: (group enriched, 145.2 nCPM)
- PRDM16: (cell type enhanced, 382.9 nCPM)
- FAM220A: (cell type enhanced, 4.8 nCPM)
- COG5: (cell type enhanced, 233.4 nCPM)
- DDX51: (cell type enhanced, 10.8 nCPM)
- SMIM17 (small integral membrane protein 17): (cell type enhanced, 1.6 nCPM)
- SUSD1: (cell type enhanced, 224.9 nCPM)
- ENSG00000250644: (cell type enhanced, 1.7 nCPM)
- ENSG00000266202: (cell type enhanced, 15.3 nCPM)
- ALKBH6: (cell type enhanced, 4.4 nCPM)
- MMP13: (cell type enhanced, 1.4 nCPM)
- SOCS5: (group enriched, 40.0 nCPM)
- CLCNKB: (group enriched, 107.4 nCPM)
- LENG8: (cell type enhanced, 102.4 nCPM)
- IL17RC: (cell type enhanced, 12.0 nCPM)
- SYNCRIP: (cell type enhanced, 50.0 nCPM)
- RXRB: (cell type enhanced, 12.7 nCPM)
- GRB14: (cell type enhanced, 161.7 nCPM)
- ARHGAP11B: (cell type enhanced, 4.9 nCPM)
- ACVR1B: (cell type enhanced, 182.8 nCPM)
- CALB1 (calbindin 1): (cell type enhanced, 442.0 nCPM)
- SLC25A32: (cell type enhanced, 28.4 nCPM)
- HDAC8: (cell type enhanced, 261.3 nCPM)
- TOP6BL: (cell type enhanced, 463.6 nCPM)
- ZNF497: (cell type enhanced, 5.9 nCPM)
- NOS1AP: (cell type enhanced, 293.6 nCPM)
- PCGF2: (cell type enhanced, 14.2 nCPM)
- SRSF1: (cell type enhanced, 10.7 nCPM)
- COQ8A: (cell type enhanced, 24.5 nCPM)
- FRAS1: (cell type enhanced, 1337.7 nCPM)
- IPCEF1: (cell type enhanced, 298.6 nCPM)
- UGT3A1: (cell type enhanced, 17.8 nCPM)
- MRPS5: (cell type enhanced, 68.1 nCPM)
- LRRC37A3: (cell type enhanced, 125.4 nCPM)
- GOLGA8N: (cell type enhanced, 12.7 nCPM)
- ATP6V0A4 (ATPase H+ transporting V0 subunit a4): (cell type enhanced, 362.3 nCPM)
- ITCH (itchy E3 ubiquitin protein ligase): (cell type enhanced, 219.6 nCPM)
- MRM2: (cell type enhanced, 3.6 nCPM)
- DUSP8 (dual specificity phosphatase 8): (cell type enhanced, 7.8 nCPM)
- ORAI1: (cell type enhanced, 3.0 nCPM)
- ARHGEF5 (Rho guanine nucleotide exchange factor 5): (cell type enhanced, 12.9 nCPM)
- HOXD3: (cell type enhanced, 151.3 nCPM)
- ENSG00000258881: (cell type enhanced, 29.0 nCPM)
- ENSG00000250424: (cell type enhanced, 2.9 nCPM)
- RGL3: (cell type enhanced, 220.1 nCPM)
- ATF6B (activating transcription factor 6 beta): (cell type enhanced, 25.6 nCPM)
- RBPMS: (cell type enhanced, 1596.9 nCPM)
- ZNF197: (cell type enhanced, 23.2 nCPM)
- SLC37A4: (cell type enhanced, 4.9 nCPM)
- MARF1: (cell type enhanced, 41.9 nCPM)
- HSF1: (cell type enhanced, 46.5 nCPM)
- ZNF676: (cell type enhanced, 20.1 nCPM)
- POU5F1: (cell type enhanced, 23.5 nCPM)
- FSTL4: (cell type enhanced, 331.5 nCPM)
- EMX1: (group enriched, 257.1 nCPM)
- PAOX: (group enriched, 4.4 nCPM)
- ZNF546: (cell type enhanced, 13.2 nCPM)
- CTAGE1: (group enriched, 2.7 nCPM)
- TMEM72: (cell type enhanced, 124.9 nCPM)
- ZNF852 (zinc finger protein 852): (cell type enhanced, 7.2 nCPM)
- HOXD9: (cell type enhanced, 47.4 nCPM)
- NPIPB3: (cell type enhanced, 8.5 nCPM)
- ADHFE1 (alcohol dehydrogenase iron containing 1): (cell type enhanced, 41.6 nCPM)
- MTMR9: (cell type enhanced, 30.5 nCPM)
- ST7: (cell type enhanced, 208.9 nCPM)
- PTPN3: (cell type enhanced, 267.1 nCPM)
- NDRG1: (cell type enhanced, 411.5 nCPM)
- CTTN: (cell type enhanced, 85.5 nCPM)
- FAM110B: (cell type enhanced, 373.9 nCPM)
- RNF43 (ring finger protein 43): (cell type enhanced, 62.3 nCPM)
- POU3F3: (cell type enhanced, 51.2 nCPM)
- TMEM217: (cell type enhanced, 5.6 nCPM)
- FER1L5: (cell type enhanced, 19.4 nCPM)
- CCDC71L: (cell type enhanced, 1.5 nCPM)
- TESK2: (cell type enhanced, 22.4 nCPM)
- PAQR5 (progestin and adipoQ receptor family member 5): (cell type enhanced, 374.2 nCPM)
- VPS11: (cell type enhanced, 7.3 nCPM)
- CWH43: (cell type enhanced, 73.5 nCPM)
- ZNF100: (cell type enhanced, 71.6 nCPM)
- DUS4L: (cell type enhanced, 6.8 nCPM)
- SCAND3: (cell type enhanced, 3.8 nCPM)
- ZNF512: (group enriched, 43.4 nCPM)
- PTEN: (cell type enhanced, 180.9 nCPM)
- CGNL1: (cell type enhanced, 312.0 nCPM)
- FREM1: (cell type enhanced, 475.4 nCPM)
- PILRB: (cell type enhanced, 59.1 nCPM)
- TPTEP2-CSNK1E: (cell type enhanced, 114.9 nCPM)
- REELD1: (cell type enhanced, 1.5 nCPM)
- TRAPPC12: (cell type enhanced, 110.0 nCPM)
- EIF4E3: (cell type enhanced, 29.3 nCPM)
- CHRNB1: (cell type enhanced, 2.6 nCPM)
- EYA3: (cell type enhanced, 493.8 nCPM)
- TMPRSS2: (cell type enhanced, 265.9 nCPM)
- SMARCC2: (cell type enhanced, 58.2 nCPM)
- DLG5 (discs large MAGUK scaffold protein 5): (cell type enhanced, 66.8 nCPM)
- BCAP29: (cell type enhanced, 35.8 nCPM)
- ITGB6: (cell type enhanced, 345.5 nCPM)
- DHRS11: (cell type enhanced, 8.4 nCPM)
- PIGQ: (cell type enhanced, 80.9 nCPM)
- SLC9A2: (cell type enhanced, 81.5 nCPM)
- DPY19L2: (cell type enhanced, 455.5 nCPM)
- PDE4D: (cell type enhanced, 10730.8 nCPM)
- KATNAL2 (katanin catalytic subunit A1 like 2): (cell type enhanced, 133.4 nCPM)
- ADAMTS16: (cell type enhanced, 450.9 nCPM)
- OCLN: (cell type enhanced, 75.7 nCPM)
- SLC8A1: (group enriched, 12731.4 nCPM)
- LINC02210-CRHR1 (LINC02210-CRHR1 readthrough): (group enriched, 24.4 nCPM)
- PLEKHM1: (cell type enhanced, 30.3 nCPM)
- KCNJ3: (cell type enhanced, 337.7 nCPM)
- MAML1: (cell type enhanced, 31.0 nCPM)
- RGS6: (cell type enhanced, 439.6 nCPM)
- DNAAF4: (cell type enhanced, 51.8 nCPM)
- ATAT1: (cell type enhanced, 20.1 nCPM)
- KITLG: (cell type enhanced, 521.1 nCPM)
- KLHDC7B (kelch domain containing 7B): (cell type enhanced, 6.0 nCPM)
- CLCNKA: (cell type enhanced, 99.9 nCPM)
- WASHC1: (cell type enhanced, 109.8 nCPM)
- ZNF707: (cell type enhanced, 6.4 nCPM)
- TMTC2: (cell type enhanced, 1201.9 nCPM)
- SCIN: (cell type enhanced, 330.9 nCPM)
- RPS6KA1: (cell type enhanced, 29.9 nCPM)
- MYRFL: (cell type enhanced, 94.5 nCPM)
- NPAP1 (nuclear pore associated protein 1): (cell type enhanced, 15.2 nCPM)
- TBC1D9B: (cell type enhanced, 31.9 nCPM)
- GP6: (cell type enhanced, 9.7 nCPM)
- HUNK: (cell type enhanced, 233.0 nCPM)
- GPRASP3 (G protein-coupled receptor associated sorting protein family member 3): (cell type enhanced, 16.6 nCPM)
- WDR91 (WD repeat domain 91): (cell type enhanced, 62.2 nCPM)
- GLS: (cell type enhanced, 846.8 nCPM)
- TOX3: (cell type enhanced, 913.6 nCPM)
- BORCS5: (cell type enhanced, 40.2 nCPM)
- PLGLB1: (cell type enhanced, 10.7 nCPM)
- TSPAN9: (cell type enhanced, 276.2 nCPM)
- C1RL (complement C1r subcomponent like): (cell type enhanced, 32.8 nCPM)
- CACNB4: (cell type enhanced, 267.3 nCPM)
- LSM14A: (cell type enhanced, 197.6 nCPM)
- CCR6: (cell type enhanced, 1.2 nCPM)
- NLRP14: (cell type enhanced, 3.9 nCPM)
- PPM1B (protein phosphatase, Mg2+/Mn2+ dependent 1B): (cell type enhanced, 128.0 nCPM)
- MC1R: (cell type enhanced, 6.8 nCPM)
- NELL1: (cell type enhanced, 109.4 nCPM)
- ZFTRAF1: (cell type enhanced, 26.7 nCPM)
- PDXDC1: (cell type enhanced, 156.7 nCPM)
- MLLT3: (cell type enhanced, 593.1 nCPM)
- HHAT: (cell type enhanced, 68.5 nCPM)
- IQANK1 (IQ motif and ankyrin repeat containing 1): (cell type enhanced, 17.7 nCPM)
- ENSG00000285330: (cell type enhanced, 8.8 nCPM)
- TMEM116: (cell type enhanced, 130.1 nCPM)
- ZNF90: (cell type enhanced, 29.5 nCPM)
- FHOD3: (cell type enhanced, 979.2 nCPM)
- ESRRG: (cell type enhanced, 4138.3 nCPM)
- EPB41L1: (cell type enhanced, 373.6 nCPM)
- STXBP4: (cell type enhanced, 212.3 nCPM)
- PTPRK: (cell type enhanced, 434.8 nCPM)
- DCP1B: (cell type enhanced, 41.7 nCPM)
- DCAF7: (cell type enhanced, 76.4 nCPM)
- TIGD5: (cell type enhanced, 3.8 nCPM)
- HOXB3: (cell type enhanced, 243.7 nCPM)
- DYRK1B: (cell type enhanced, 6.8 nCPM)
- MLLT6 (MLLT6, PHD finger containing): (cell type enhanced, 73.9 nCPM)
- ACTR3C: (cell type enhanced, 192.7 nCPM)
- ENSG00000285085: (cell type enhanced, 1.4 nCPM)
- ZPLD1: (cell type enhanced, 29.5 nCPM)
- RDH13: (group enriched, 46.9 nCPM)
- NAALADL2: (cell type enhanced, 1615.5 nCPM)
- CRELD1: (cell type enhanced, 17.2 nCPM)
- PGCKA1: (cell type enhanced, 422.0 nCPM)
- TIMM22 (translocase of inner mitochondrial membrane 22): (cell type enhanced, 7.1 nCPM)
- SETBP1: (cell type enhanced, 1079.7 nCPM)
- SLC16A4: (cell type enhanced, 79.6 nCPM)
- LAT: (cell type enhanced, 7.7 nCPM)
- QRICH1: (cell type enhanced, 65.0 nCPM)
